Transcription factor: ZNF486 (zinc finger protein 486)
Species: Homo sapiens
Database: TransmiR v3, ChIP-seq

Level 1: binding at a predicted promoter (10):
hsa-mir-6724-2, hsa-mir-6724-1, hsa-mir-7977, hsa-mir-548b, hsa-mir-6724-3, hsa-mir-10401, hsa-mir-6724-4, hsa-mir-3648-1, hsa-mir-10396b, hsa-mir-12136
